Organism: Saccharomyces cerevisiae S288C
Source: Saccharomyces Genome Database phenotype annotations

Genes whose perturbation gives this phenotype (56):
- SPT20 (Spt20p): null, systematic mutation set PMID:23689276
- SNQ2 (ATP-binding cassette transporter SNQ2): null, systematic mutation set PMID:23689276
- VMA1 (H(+)-transporting V1 sector ATPase subunit A): null, systematic mutation set PMID:23689276
- CYS4 (cystathionine beta-synthase CYS4): null, systematic mutation set PMID:23689276
- ELM1 (serine/threonine protein kinase ELM1): null, systematic mutation set PMID:23689276
- CTK1 (cyclin-dependent serine/threonine protein kinase CTK1): null, systematic mutation set PMID:23689276
- GCN5 (histone acetyltransferase GCN5): null, systematic mutation set PMID:23689276
- SWI6 (transcriptional regulator SWI6): null, systematic mutation set PMID:23689276
- SKO1 (Sko1p): null, systematic mutation set PMID:23689276
- PDR5 (ATP-binding cassette multidrug transporter PDR5): null, systematic mutation set PMID:23689276
- CDC73 (Cdc73p): null, systematic mutation set PMID:23689276
- RAD6 (E2 ubiquitin-conjugating protein RAD6): null, systematic mutation set PMID:23689276
- ARO4 (3-deoxy-7-phosphoheptulonate synthase ARO4): null, systematic mutation set PMID:23689276
- PDR1 (drug-responsive transcription factor PDR1): null, systematic mutation set PMID:23689276
- TRP1 (phosphoribosylanthranilate isomerase TRP1): null, systematic mutation set PMID:23689276
- VMA10 (H(+)-transporting V1 sector ATPase subunit G): null, systematic mutation set PMID:23689276
- ESC1 (Esc1p): null, systematic mutation set PMID:23689276
- SGE1 (Sge1p): null, systematic mutation set PMID:23689276
- ARO1 (pentafunctional protein ARO1p): null, systematic mutation set PMID:23689276
- UPC2 (Upc2p): null, systematic mutation set PMID:23689276
- RIM15 (protein kinase RIM15): null, systematic mutation set PMID:23689276
- VMA7 (H(+)-transporting V1 sector ATPase subunit F): null, systematic mutation set PMID:23689276
- SSN8 (cyclin-dependent protein serine/threonine kinase regulator SSN8): null, systematic mutation set PMID:23689276
- TRP2 (anthranilate synthase TRP2): null, systematic mutation set PMID:23689276
- VMA22 (Vma22p): null, systematic mutation set PMID:23689276
- VPS28 (ESCRT-I subunit protein VPS28): null, systematic mutation set PMID:23689276
- VMA6 (H(+)-transporting V0 sector ATPase subunit d): null, systematic mutation set PMID:23689276
- YGR122W (uncharacterized protein): null, systematic mutation set PMID:23689276
- EGD1 (Egd1p): null, systematic mutation set PMID:23689276
- SRB2 (Srb2p): null, systematic mutation set PMID:23689276
- CCR4 (CCR4-NOT core exoribonuclease subunit CCR4): null, systematic mutation set PMID:23689276
- LYS2 (L-aminoadipate-semialdehyde dehydrogenase): null, systematic mutation set PMID:23689276
- TRP4 (anthranilate phosphoribosyltransferase): null, systematic mutation set PMID:23689276
- STV1 (H(+)-transporting V0 sector ATPase subunit a): null, systematic mutation set PMID:23689276
- ADA2 (chromatin-binding transcription regulator ADA2): null, systematic mutation set PMID:23689276
- YAF9 (YEATS domain-containing protein YAF9): null, systematic mutation set PMID:23689276
- VPH2 (Vph2p): null, systematic mutation set PMID:23689276
- VMA2 (H(+)-transporting V1 sector ATPase subunit B): null, systematic mutation set PMID:23689276
- DST1 (transcription elongation factor DST1): null, systematic mutation set PMID:23689276
- POP2 (CCR4-NOT core DEDD family RNase subunit POP2): null, systematic mutation set PMID:23689276
- VPS36 (ESCRT-II subunit protein VPS36): null, systematic mutation set PMID:23689276
- VPS20 (ESCRT-III subunit protein VPS20): null, systematic mutation set PMID:23689276
- SRB8 (Srb8p): null, systematic mutation set PMID:23689276
- NGG1 (histone acetyltransferase NGG1): null, systematic mutation set PMID:23689276
- RIM101 (alkaline-responsive transcriptional regulator RIM101): null, systematic mutation set PMID:23689276
- SSN3 (cyclin-dependent serine/threonine protein kinase SSN3): null, systematic mutation set PMID:23689276
- ARO2 (bifunctional chorismate synthase/riboflavin reductase): null, systematic mutation set PMID:23689276
- CIN5 (Cin5p): null, systematic mutation set PMID:23689276
- ARG82 (inositol polyphosphate multikinase): null, systematic mutation set PMID:23689276
- ZAP1 (Zap1p): null, systematic mutation set PMID:23689276
- TRP3 (bifunctional anthranilate synthase/indole-3-glycerol-phosphate synthase): null, systematic mutation set PMID:23689276
- SNF8 (ESCRT-II subunit protein SNF8): null, systematic mutation set PMID:23689276
- VMA11 (H(+)-transporting V0 sector ATPase subunit c'): null, systematic mutation set PMID:23689276
- ISW2 (DNA translocase): null, systematic mutation set PMID:23689276
- GCN4 (amino acid starvation-responsive transcription factor GCN4): null, systematic mutation set PMID:23689276
- SNF7 (ESCRT-III subunit protein SNF7): null, systematic mutation set PMID:23689276

Phenotype: resistance to chemicals: decreased (alkylguanidinium biocide)
Parent terms: is a resistance to chemicals: decreased
